# diabetic nephropathies; diabetic nephropathy

Organism: Homo sapiens
Source: Harmonizome dataset GAD Gene-Disease Associations
Set type: disease
Association: gene-disease associations curated from genetic association studies
Measurement: genetic association by data aggregation from genome-wide association and other genetic association studies

disease cluster belonging to disease group unknown (Genetic Association Database)

Genes (17):
- MTHFR (methylenetetrahydrofolate reductase)
- GSTM1 (glutathione S-transferase mu 1)
- AHSG (alpha 2-HS glycoprotein)
- CASP3 (caspase 3)
- HSPB1 (heat shock protein family B (small) member 1)
- ACE (angiotensin I converting enzyme)
- GSTT1 (glutathione S-transferase theta 1)
- CASP12 (caspase 12 (gene/pseudogene))
- CCR5 (C-C motif chemokine receptor 5)
- HMCN1 (hemicentin 1)
- CFH (complement factor H)
- HMOX1 (heme oxygenase 1)
- GREM1 (gremlin 1, DAN family BMP antagonist)
- AGT (angiotensinogen)
- ELMO1 (engulfment and cell motility 1)
- CNDP1 (carnosine dipeptidase 1)
- CCL5 (C-C motif chemokine ligand 5)
